GO term: phosphotransferase activity, phosphate group as acceptor
Species: Canis lupus familiaris
Database: Gene Ontology annotations
Description: Catalysis of the transfer of a phosphorus-containing group from one compound (donor) to a phosphate group (acceptor).
Identifier: GO:0016776
Parent terms: is a transferase activity, transferring phosphorus-containing groups
Child terms with annotated genes: inositol hexakisphosphate kinase activity (8); diphosphoinositol pentakisphosphate kinase activity (2); nucleoside diphosphate kinase activity (23); phosphomevalonate kinase activity (1); nucleoside triphosphate adenylate kinase activity (4); deoxynucleoside phosphate kinase activity, ATP as phosphate donor (5); farnesyl diphosphate kinase activity (1); nucleoside monophosphate kinase activity (18)
Aspect: molecular function
Evidence codes: IEA electronic annotation; ISS sequence or structural similarity

Genes annotated directly (1):
- NME1 (non-metastatic cells 1, protein (NM23A) expressed in): enables, ISS

Genes annotated directly: enables, IEA (6):
- CMPK1 (cytidine/uridine monophosphate kinase 1)
- AK3 (adenylate kinase 3)
- LOC102157398 (GTP:AMP phosphotransferase AK3, mitochondrial-like)
- AK2 (adenylate kinase 2)
- AK4 (adenylate kinase 4)
- A0A8I3PSY6

Further genes annotated to more specific terms (35):
- A0A8I3NAJ9
- GUK1 (guanylate kinase 1)
- LOC102155863 (nucleoside diphosphate kinase A-like)
- NME5 (NME/NM23 family member 5)
- AK5 (adenylate kinase 5)
- NME4 (NME/NM23 nucleoside diphosphate kinase 4)
- LOC102151128 (nucleoside diphosphate kinase, mitochondrial-like)
- A0A8I3NY31
- A0A8I3S4R2
- PMVK (phosphomevalonate kinase)
- A0A8I3PX73
- AK1 (adenylate kinase 1)
- NME2 (non-metastatic cells 2, protein (NM23B) expressed in)
- PPIP5K2 (diphosphoinositol pentakisphosphate kinase 2)
- ITPKC (inositol-trisphosphate 3-kinase C)
- LOC111091468 (nucleoside diphosphate kinase, mitochondrial-like)
- LOC483943 (nucleoside diphosphate kinase A-like)
- NME9 (NME/NM23 family member 9)
- NME6 (NME/NM23 nucleoside diphosphate kinase 6)
- ITPKA (inositol-trisphosphate 3-kinase A)
- AK6 (adenylate kinase 6)
- IP6K1 (inositol hexakisphosphate kinase 1)
- DTYMK (deoxythymidylate kinase)
- IP6K2 (inositol hexakisphosphate kinase 2)
- PPIP5K1 (diphosphoinositol pentakisphosphate kinase 1)
- LRGUK (leucine rich repeats and guanylate kinase domain containing)
- AK8 (adenylate kinase 8)
- NME7 (NME/NM23 family member 7)
- A0A8I3NNM6
- LOC611724 (adenylate kinase isoenzyme 1)
- CMPK2 (cytidine/uridine monophosphate kinase 2)
- ITPKB (inositol-trisphosphate 3-kinase B)
- AK7 (adenylate kinase 7)
- IP6K3 (inositol hexakisphosphate kinase 3)
- LOC102156116 (nucleoside diphosphate kinase A-like)
